Organism: Homo sapiens
Source: Harmonizome dataset GO Biological Process Annotations 2015
Set type: biological process

Genes (174):
RCVRN, GPC5, TRPM8, GRIN2B, CHRNA9, SLC12A2, PDE6B, CABP4, PKDREJ, RBP1, ATP8A2, AIPL1, LHFPL5, PIEZO2, GPC6, TRPA1, FNTA, GRK1, NR2E3, PKD1L1, OTOP1, APOC2, PLEKHB1, PNLIP, LRP2,
AGRN, PKD2, APOB, PLB1, RHO, TIMELESS, CHRNA10, APOC3, GPC2, COL11A1, GPC3, KCNA1, TCAP, EYS, LRP1, LXN, ABCA4, GUCA1B, RDH10, OPN1SW, HPN, GUCY2D, METAP2, GNAT3, ELOVL4,
GRM6, TMC2, SERPINE2, PRKCA, BCO1, PDE6G, CDS1, RLBP1, PDE6A, RRH, TACR1, GNGT1, LRP8, MKKS, ADGRV1, GPC1, HTR2A, ASIC3, CNGA4, RDH12, PIEZO1, KCNK4, TULP1, TUB, PKD1,
SLC24A1, AKR1B10, KIT, RBP4, NMT1, RBP2, PRKCQ, RPE65, CNGA1, HSPG2, SDC2, ITGA2, GJA10, TAC1, GUCY2F, PKD2L2, RGS9, PPEF1, LDLR, ADORA1, CACNB4, RDH11, FECH, LOXHD1, CNGA2,
DHRS3, SDC4, EPHB1, TMC1, TRPM3, NMT2, OPN3, CSRP3, UNC119, DENND5A, LPL, PITPNM1, APOE, OPN4, TNF, SAG, PDE6C, CNGA3, NPFFR2, PKD2L1, RDH5, GUCA1A, GPC4, NTRK1, BEST1,
AKR1C1, NOX3, ASIC2, ATP2B2, CACNA2D4, APOA1, AKR1C3, APOA2, ARRB1, SDC3, NAPEPLD, GNAT2, SOX2, GNGT2, RGR, GUCA1C, TTN, RGS9BP, PDC, RBP3, RP1, DENND5B, ARRB2, CNGB3, SDR16C5,
JUP, TTR, GNAT1, OPN5, RDH8, CACNA1F, CALCA, BCO2, NGFR, METAP1, TRPC3, LRAT, DRGX, GNB1, CNGB1, NR2F6, STRA6, GNB5, CLPS, AKR1C4, SDC1, FYN, STRC, MMP24

Gene set: detection of abiotic stimulus
The series of events in which an (non-living) abiotic stimulus is received by a cell and converted into a molecular signal. (Gene Ontology, GO_0009582)
Link: http://amigo.geneontology.org/amigo/term/GO:0009582
